Organism: Drosophila melanogaster
Source: FlyEnrichr library GO Biological Process GeneRIF
Set type: genes linked to the term through PubMed papers that mention both

Genes (13):
p53, eIF4E1, Sce, SAK, Gcn2, eIF4G1, Cyfip, Cbl, eIF4EHP, Thor, aub, ana2, crc

Gene set: translational initiation (GO:0006413)
